Common myeloid progenitor cell, Bone marrow
Mus musculus, CellMarker 2.0

Cell Ontology: CL:0000049
Papers: Reconstructing blood stem cell regulatory network models from single-cell molecular profiles. Proceedings of the National Academy of Sciences of the United States of America 2017 (PMID 28584094)
Tissue: Bone marrow
Condition: normal

Marker genes (4):
- Cd34 (CD34 antigen): single-cell sequencing (PMID 28584094)
- Kit (Kit proto-oncogene receptor tyrosine kinase): single-cell sequencing (PMID 28584094)
- Lin: single-cell sequencing (PMID 28584094)
- Ly6a (lymphocyte antigen 6 family member A): reported as Sca-1; single-cell sequencing (PMID 28584094)
